Set: Synovitis
Species: Homo sapiens
Database: Enrichr library GeDiPNet 2023
Set type: genes associated with a disease
Resource: http://gedipnet.bicnirrh.res.in/

Genes (9):
- LPIN2 (lipin 2)
- MAP2K1 (mitogen-activated protein kinase kinase 1)
- POMC (proopiomelanocortin)
- PTPN11 (protein tyrosine phosphatase non-receptor type 11)
- NOD2 (nucleotide binding oligomerization domain containing 2)
- BRAF (B-Raf proto-oncogene, serine/threonine kinase)
- HLA-B (major histocompatibility complex, class I, B)
- COL2A1 (collagen type II alpha 1 chain)
- POLR3A (RNA polymerase III subunit A)
